Organism: Homo sapiens
Source: ChEA3 tissue library, osteoblast
Content: genes co-expressed with the factor in samples of this tissue

Co-expressed genes (300):
CASD1, PTAR1, MAP3K2, SMARCAD1, FER, ZBTB14, ZNF148, MYO9A, CAMSAP2, UBE3A, BRD10, CRYBG3, ZNF25, ZC2HC1A, ZXDB, DCUN1D4, ZBTB41, AKAP11, INO80D, KLHL9, BAG5, UFL1, GTF2A1, PHF20L1, PDS5A,
XPOT, CEP290, EPRS1, KDM7A, LTN1, TET2, EXOC5, NHLRC2, IBTK, CMTR2, TRIP11, TNKS, SPOPL, MED13, HOOK3, RNF139, RAPGEF2, IARS1, SMG1, ZNF441, FBXL3, TNKS2, STRN, MON2, SOS2,
MORC3, TAOK1, ZDHHC21, CHM, ZMYM4, ESYT2, LONRF1, UBE4A, STAM2, S100PBP, BRAF, IQGAP1, ANKRD12, TRAPPC11, ZBTB1, RP11-113D6.10, TM9SF2, CDC42BPA, RELCH, SKIC3, ARHGAP32, TMTC3, ZBTB11, USP34, BCAT1,
BMPR2, CCNT2, NR2C2, HECTD1, HCFC2, MTDH, ARID2, LATS1, ZNF800, ALG10B, RAB3GAP2, SOCS6, USP24, SPAG9, RBM12B, BTBD7, TMX3, CUL5, DMXL1, ZNF624, SENP6, FRS2, ICE1, ATP7A, ZNF708,
ZNF12, MKLN1, GPATCH2L, TDRD3, ZNF770, MICU3, CLOCK, RALGAPA1, STAG1, ZNF780B, JAK2, ZYG11B, ZNF623, MIB1, UGGT2, SIKE1, ATF6, EPC2, PRSS23, ANKRD50, SLC25A36, ELMOD2, DICER1, ZFP30, SLK,
WASHC4, CLIP1, GPCPD1, KMT2C, ANKIB1, LCOR, RAP2A, NR3C1, CASK, KIDINS220, CLCN3, MARCHF7, ZMYM2, ZNF644, SLC30A9, TRAPPC8, LINS1, RO60, PBRM1, FNDC3B, SYNE1, ZBTB10, COP1, LPGAT1, TRIM13,
SETX, CHD9, PCNX1, TENT2, LEMD3, LMBRD2, PIBF1, GSK3B, GNA13, PRDM10, BRWD1, ZBTB37, ZNF236, ZNF322, TAS2R14, POLI, DENND4C, FPGT, HMBOX1, BICRAL, AFF4, STT3B, PIK3CA, LRRC58, SNX13,
TMEM260, ATF2, CEP350, ZNF41, RIF1, DNAJB14, ATG2B, ZNF354C, TMED10, WDR35, NCOA2, MAN1A2, GAPVD1, VPS50, ELK4, ASH1L, PIKFYVE, KIAA0232, USP45, MANEA, BNIP2, SMAD4, KMT2A, DNAJC13, EXOC1,
USP47, ALMS1, ATAD2B, FRYL, HECTD2, WDFY3, KIF27, JMJD1C, GABPA, DMXL2, PPM1A, THUMPD1, KLHDC10, MAP9, GNAQ, AGPS, DENND1B, CGGBP1, MAPK1, CFAP97, TRPC1, LCA5, SPG11, ZNF638, ZMYM5,
ETAA1, PJA2, ZMYND11, SCAF11, NUFIP2, ZFYVE9, RAD17, XRN1, PDZD8, KIFAP3, MTMR7, ZZZ3, OPA1, APPL1, SPIN1, DPY19L3, SHPRH, IMPACT, ANKRD26, TTC3, DNAJC27, COG3, ZC3H11A, SLC30A6, ERCC6L2,
RNF19A, RSPRY1, ARFGEF1, SLFN5, RUFY2, ZCCHC14, EEA1, CAMK2D, CHIC1, FHIP2A, CREB1, MTX3, MFSD8, ZNF33A, TASOR, CLTC, SEL1L, ZNF81, ZNF292, ATR, TBC1D5, ZFYVE16, SRGAP2C, HAPSTR1, FAT1,
EFCAB13, EXOC8, SBNO1, ARHGAP35, ZNF507, HEATR5B, PLEKHA8, RPS6KA3, DNAJC10, DDHD1, IFT70A, PHKB, RP11-30L15.4, ARFIP1, PHC3, MAGI3, RAB11FIP2, SLC35A5, SEC31A, INO80, ZNF140, ACAP2, FBXL4, NR1D2, SKIL

Transcription factor: ZNF518A (zinc finger protein 518A)
